CTNNBL1
Homo sapiens, miEAA, miRTarBase mature

microRNAs (19):
- hsa-miR-1229-3p
- hsa-miR-129-5p
- hsa-miR-138-2-3p
- hsa-miR-149-5p
- hsa-miR-155-5p
- hsa-miR-25-3p
- hsa-miR-3116
- hsa-miR-320a-3p
- hsa-miR-4482-3p
- hsa-miR-4715-3p
- hsa-miR-4735-5p
- hsa-miR-4775
- hsa-miR-4794
- hsa-miR-590-3p
- hsa-miR-661
- hsa-miR-664a-5p
- hsa-miR-6872-3p
- hsa-miR-7159-3p
- hsa-miR-92a-3p
